Organism: Mus musculus
Source: MSigDB 2026.2.Mm, Mammalian Phenotype Ontology

Members (10):
- Hcrt (hypocretin)
- Cacna1g (calcium channel, voltage-dependent, T type, alpha 1G subunit)
- Hcrtr2 (hypocretin (orexin) receptor 2)
- P2rx7 (purinergic receptor P2X, ligand-gated ion channel, 7)
- Bmal1 (basic helix-loop-helix ARNT like 1)
- Chrnb2 (cholinergic receptor nicotinic beta 2 subunit)
- Cacna1b (calcium channel, voltage-dependent, N type, alpha 1B subunit)
- Frrs1l (ferric-chelate reductase 1 like)
- Mbnl2 (muscleblind like splicing factor 2)
- Lep (leptin)

Set: MP_FRAGMENTATION_OF_SLEEP_WAKE_STATES
short bouts of sleep/wake stages with an increased number of transitions among these stages compared to controls
Exact source: MP:0009436
